Gene set: MP_PALATE_BONE_HYPOPLASIA
Species: Mus musculus
Database: MSigDB 2026.2.Mm, Mammalian Phenotype Ontology
Description: decrease in the number of normal cells in normal arrangement in the palate bone, typically resulting in decreased size
Exact source: MP:0009892

Members (8):
- Zeb1 (zinc finger E-box binding homeobox 1)
- Tcof1 (treacle ribosome biogenesis factor 1)
- Gsc (goosecoid homeobox)
- Ece1 (endothelin converting enzyme 1)
- Vax1 (ventral anterior homeobox 1)
- Memo1 (mediator of cell motility 1)
- Mn1 (Mn1 proto-oncogene, transcriptional regulator)
- Tbx22 (T-box 22)
